comparison iPSCs
Homo sapiens, Enrichr library Enrichr Users Contributed Lists 2020

Set type: gene lists contributed by users
Resource: https://maayanlab.cloud/Enrichr

Genes (245):
CRABP1, RPL18A, TWF2, COMMD6, NRM, EEF1E1, PAFAH1B3, IL6R, RAC3, RPS15, TXNDC17, RPS6, PSMB6, IGFBP2, COX6A1, ARL2, KLF5, COX8A, STOML1, RPL12, BABAM1, RPS19, MYL6, LAMTOR2, CALB1,
GSN, POU2F3, MYL6B, TMSB15A, PDP1, GPM6A, RXRB, RBM20, CRTC2, CCDC28B, HYAL2, VGF, UQCR10, PFDN5, LAMTOR5, AAK1, AGO1, UBE2T, NUDT1, SPACA6, BLOC1S1, CDKN1A, FAU, APBA1, APLN,
MDK, CALM2, COMT, GSK3A, FOXC1, CDC37, OTUB1, PIK3IP1, FXYD6, BNIP3L, RHOC, RPP25L, RAB1B, PET100, ABCG1, PSENEN, SMARCD3, PMF1, TRPC6, COX14, ECH1, ITGA2, PHKG2, MVP, GABARAP,
NME1, NOP10, RPL28, SMYD3, RPS13, RPL32, RPSA2, BTG2, RBX1, EIF3CL, NR2C2AP, NDUFC2-KCTD14, MCRIP1, RPSA, MRPS28, ITGA9, DUSP6, TIMP1, LDHA, MAPK3, UQCR11, CXXC4, PSMA1, PCBP2, RPS15A,
SPP1, NDUFC1, UCHL3, LCP1, NACA, SLC25A1, GAPDH, PEX11A, HILPDA, LMO3, MRPL28, EEF1B2, NEDD8, SSNA1, MAF, GEMIN7, HSPE1, RPL26L1, DNAJC15, ELN, PCDHAC2, DTX3L, NAA10, DPM3, GAS7,
RPL19, B3GAT3, EFNA4, RPLP1, RPS29, IFT43, ARPC3, RPL36, FOXP4, THRB, PCBP4, HOMER2, UBL7, CDK5, LAMTOR4, RPLP2, AAAS, GPC3, GPRC5A, DERL3, ING4, RPL10A, ATOX1, UBL5, SNRPB,
CDCP1, PMF1-BGLAP, PLEC, STMN1, PLAU, EFNB1, NDUFS8, NSMCE1, MYOCD, FABP7, CNTFR, MAGEH1, NDUFA11, CHCHD5, TPI1, CSRP2, NDUFC2, VAMP5, PNKD, MMP11, RAB5C, NDUFB8, ELMO1, RPS12, TUT1,
FIS1, PLK2, NFASC, ISG15, MRPL54, UXT, FLNB, NUCB1, AXL, MT1X, PHPT1, USP53, EIF3C, RPL13A, DACT1, HELZ, FGF1, SQSTM1, TMEM88, TAX1BP3, RSPH9, VPS72, MRPL21, EPHB3, FXYD6P3,
MIF, NME4, DOCK5, SIX3, PODXL2, RAB1C, HES6, NDUFB6, SNRPD2, BNIP3, DMD, COX6B1, CHCHD2P9, COPE, MT2A, CHCHD10, RPS19BP1, BMP2, RPL11, WNT7A, PINX1, SULF1, ARL3, CPT1A, IGFBP6,
S100A13, LSM2, CER1, CSNK2B, SLIRP, GBX2, RPL26, PTPRT, CAT, SKP1, FAM20A, EFEMP2, RPS8, CHCHD2, NDUFB7, SELENBP1, FLNC, TMEM79, LEFTY2, APH1A
